# GOCC_ENDOPLASMIC_RETICULUM_PLASMA_MEMBRANE_CONTACT_SITE

Organism: Mus musculus
Source: MSigDB 2026.2.Mm, GO cellular component

endoplasmic reticulum-plasma membrane contact site

Members (19):
4933434E20Rik, Bltp1, Bltp2, C2cd2l, Esyt2, Esyt3, Gramd1a, Gramd1b, Gramd1c, Iqsec1, Osbpl3, Osbpl5, Osbpl6, Osbpl8, Pitpnm1, Pitpnm2, Sacm1l, Saraf, Stimate

Exact source: GO:0140268
